GO term: oxoacid metabolic process
Species: Arabidopsis thaliana
Database: Gene Ontology annotations
Description: The chemical reactions and pathways involving any oxoacid; an oxoacid is a compound which contains oxygen, at least one other element, and at least one hydrogen bound to oxygen, and which produces a conjugate base by loss of positive hydrogen ion(s) (hydrons).
Identifier: GO:0043436
Synonyms: keto acid metabolic process; keto acid metabolism; ketoacid metabolic process; ketoacid metabolism; oxo acid metabolic process; oxo acid metabolism
Parent terms: is a small molecule metabolic process
Child terms with annotated genes: polyphosphate metabolic process (1); glyphosate metabolic process (2); carboxylic acid metabolic process (868); glucosinolate metabolic process (112); nitrate metabolic process (17)
Aspect: biological process
Further genes annotated only to more specific terms: 968
Evidence codes: IEA electronic annotation

Genes annotated directly: involved in, IEA (10):
- AAO3 (abscisic aldehyde oxidase 3)
- AO4 (aldehyde oxidase 4)
- GATB (GLU-ADT subunit B)
- GLN1.3 (glutamine synthetase 1.3)
- GLN1;4 (glutamine synthetase 1;4)
- GS2 (glutamine synthetase 2)
- GSH1 (glutamate-cysteine ligase)
- GSR 1 (uncharacterized protein)
- GSR2 (uncharacterized protein)
- NodGS (nodulin/glutamine synthase-like protein)
